GO term: respiratory electron transport chain
Species: Saccharomyces cerevisiae S288C
Database: Gene Ontology annotations
Description: A process in which a series of electron carriers operate together to transfer electrons from donors such as NADH and FADH2 to any of several different terminal electron acceptors to generate a transmembrane electrochemical gradient.
Identifier: GO:0022904
Synonyms: electron transfer
Parent terms: is a electron transport chain; part of cellular respiration
Child terms with annotated genes: aerobic electron transport chain (39); ATP synthesis coupled electron transport (40)
Aspect: biological process
Evidence codes: IBA biological aspect of ancestor; IEA electronic annotation

Genes annotated directly: involved in, IBA (5):
- COX1 (cytochrome c oxidase subunit 1)
- AI5_ALPHA (intron-encoded DNA endonuclease aI5 alpha)
- AI3 (intron-encoded DNA endonuclease aI3)
- SDH2 (succinate dehydrogenase iron-sulfur protein subunit SDH2)
- AI4 (intron-encoded DNA endonuclease aI4)

Genes annotated directly: involved in, IEA (6):
- COB (cytochrome b)
- BI3 (cytochrome b mRNA maturase bI3)
- AIF1 (Aif1p)
- COX3 (cytochrome c oxidase subunit 3)
- BI2 (cytochrome b mRNA maturase bI2)
- CIR2 (electron-transferring-flavoprotein dehydrogenase)

Further genes annotated to more specific terms (34):
- PSD1 (phosphatidylserine decarboxylase 1)
- COX7 (cytochrome c oxidase subunit VII)
- COR1 (ubiquinol--cytochrome-c reductase subunit COR1)
- QCR6 (ubiquinol--cytochrome-c reductase subunit 6)
- SDH3 (succinate dehydrogenase cytochrome b subunit SDH3)
- COX5B (cytochrome c oxidase subunit Vb)
- SDH4 (succinate dehydrogenase membrane anchor subunit SDH4)
- COX2 (cytochrome c oxidase subunit 2)
- COX6 (cytochrome c oxidase subunit VI)
- COX8 (cytochrome c oxidase subunit VIII)
- SDH9 (succinate dehydrogenase SDH9)
- NDI1 (NADH-ubiquinone reductase (H(+)-translocating) NDI1)
- COX12 (cytochrome c oxidase subunit VIb)
- COX13 (cytochrome c oxidase subunit VIa)
- CYT1 (ubiquinol--cytochrome-c reductase catalytic subunit CYT1)
- COX9 (cytochrome c oxidase subunit VIIa)
- SDH5 (succinate dehydrogenase assembly factor SDH5)
- COX5A (cytochrome c oxidase subunit Va)
- SHH4 (protein SHH4)
- COX4 (cytochrome c oxidase subunit IV)
- QCR9 (ubiquinol--cytochrome-c reductase subunit 9)
- BI4 (intron-encoded RNA maturase bI4)
- MTC3 (Mtc3p)
- SDH1 (succinate dehydrogenase flavoprotein subunit SDH1)
- QCR7 (ubiquinol--cytochrome-c reductase subunit 7)
- CYC7 (cytochrome c isoform 2)
- QCR8 (ubiquinol--cytochrome-c reductase subunit 8)
- RIP1 (ubiquinol--cytochrome-c reductase catalytic subunit RIP1)
- CYC1 (cytochrome c isoform 1)
- YFH1 (ferroxidase)
- TAZ1 (lysophosphatidylcholine acyltransferase)
- QCR10 (ubiquinol--cytochrome-c reductase subunit 10)
- SHH3 (protein SHH3)
- QCR2 (ubiquinol--cytochrome-c reductase subunit 2)
